# PD231456

Organism: Homo sapiens
Source: Probes & Drugs

Targets (5):
- TSHR (thyroid stimulating hormone receptor): biochemical pActivity 5.1
- GAA (alpha glucosidase): biochemical pActivity 4.5
- ALDH1A1 (aldehyde dehydrogenase 1 family member A1): biochemical pActivity 6.8
- KMT2A (lysine methyltransferase 2A): biochemical pActivity 4.15
- AMPC: biochemical pActivity 4.2
